Gene list: TCCSUP
Species: Homo sapiens
Database: Harmonizome dataset COSMIC Cell Line Gene CNV Profiles
Description: disease: transitional cell carcinoma (Cell Line Ontology, CLO_0009283)
Set type: cell line
Association: gene-cell line associations by copy number variation of gene across cell lines
Measurement: copy number variation by microarray

High copy number (3):
SOX4, E2F3, CDKAL1

Low copy number (3):
RCBTB2 LPAR6 RB1
